GO Biological Process Annotations 2025
Organism: Homo sapiens
Source: Harmonizome
curated annotations of genes with biological processes

transcriptional start site selection at RNA polymerase II promoter: GTF2B
vascular endothelial growth factor receptor-3 signaling pathway: CLEC14A
positive regulation of cell proliferation by VEGF-activated platelet derived growth factor receptor signaling pathway: PDGFRA, PDGFRB, VEGFA
  A series of molecular signals initiated by the binding of a vascular endothelial growth factor (VEGF) to a platelet-derived growth factor receptor (PDGFR) on the surface of a cell, which activates or increases the frequency, rate or extent of cell proliferation. (Gene Ontology, GO_0038091)
termination of RNA polymerase I transcription: CAVIN1, POLR1H, TTF1
  The process in which the synthesis of an RNA molecule by RNA polymerase I using a DNA template is completed. RNAP I termination requires binding of a terminator protein so specific sequences downstream of the transcription unit. (Gene Ontology, GO_0006363)
regulation of metanephric mesenchymal cell migration by platelet-derived growth factor receptor-beta signaling pathway: PDGFA, PDGFB, PDGFRB
  Any process that modulates the frequency, rate or extent of regulation of metanephric mesenchymal cell migration, by platelet-derived growth factor receptor-beta signaling pathway. (Gene Ontology, GO_1900238)
adenylate cyclase-inhibiting G protein-coupled glutamate receptor signaling pathway: GRM4, GRM7, GRM8
negative regulation of hepatocyte growth factor receptor signaling pathway: ADAMTS12
  Any process that stops, prevents or reduces the frequency, rate or extent of hepatocyte growth factor receptor signaling pathway. (Gene Ontology, GO_1902203)
protein-DNA-RNA complex organization: PIF1
regulation of platelet-derived growth factor receptor-alpha signaling pathway: ADIPOQ, CBL, IFT20, MMAB, PHF14
  Any process that modulates the frequency, rate or extent of platelet-derived growth factor receptor-alpha signaling pathway. (Gene Ontology, GO_2000583)
DNA replication, removal of RNA primer: DNA2, FEN1, RNASEH1, RNASEH2A
  Removal of the Okazaki RNA primer from the lagging strand of replicating DNA, by a combination of the actions of DNA polymerase, DNA helicase and an endonuclease. (Gene Ontology, GO_0043137)
negative regulation of platelet-derived growth factor receptor-alpha signaling pathway: ADIPOQ, PHF14
  Any process that stops, prevents or reduces the frequency, rate or extent of platelet-derived growth factor receptor-alpha signaling pathway. (Gene Ontology, GO_2000584)
phospholipase C-activating G protein-coupled glutamate receptor signaling pathway: GNAQ, GRM1, GRM5, HOMER1
positive regulation of single stranded viral RNA replication via double stranded DNA intermediate: TOP2A, TOP2B
  Any process that activates or increases the frequency, rate or extent of retroviral genome replication. (Gene Ontology, GO_0045870)
negative regulation of platelet-derived growth factor receptor-beta signaling pathway: C1D, PTPN12, PTPN2
  Any process that stops, prevents or reduces the frequency, rate or extent of platelet-derived growth factor receptor-beta signaling pathway. (Gene Ontology, GO_2000587)
G protein-coupled receptor signaling pathway coupled to cGMP nucleotide second messenger: AGTR2, AGXT
negative regulation of insulin-like growth factor receptor signaling pathway: BMP2, BMP5, CILP, IGFBP5, INPPL1, NKX3-1
  Any process that stops, prevents, or reduces the frequency, rate or extent of insulin-like growth factor receptor signaling. (Gene Ontology, GO_0043569)
fibroblast growth factor receptor signaling pathway involved in forebrain neuron fate commitment: ZDHHC16
collagen-activated tyrosine kinase receptor signaling pathway: COL4A2, COL4A6, DDR1, DDR2, UBASH3B
  A series of molecular signals initiated by the binding of collagen to a receptor on the surface of the target cell where the receptor possesses tyrosine kinase activity. The pathway ends with regulation of a downstream cellular process, e.g. transcription. (Gene Ontology, GO_0038063)
positive regulation of telomeric DNA binding: PINX1
DNA-templated transcription open complex formation: TAF8
ion channel modulating, G protein-coupled receptor signaling pathway: CNGB1
G protein-coupled purinergic receptor signaling pathway: ADORA2A, ADORA3, GNAI2
regulation of transcription from RNA polymerase II promoter by galactose: NCOA1
  Any process involving galactose that modulates the frequency, rate or extent of transcription from an RNA polymerase II promoter. (Gene Ontology, GO_0000431)
promoter clearance during DNA-templated transcription: RPRD1A, RPRD1B, SUB1
regulation of transcription from RNA polymerase II promoter by glucose: USF1, USF2
  Any process involving glucose that modulates the frequency, rate or extent of transcription from an RNA polymerase II promoter. (Gene Ontology, GO_0000430)
negative regulation of termination of RNA polymerase II transcription, poly(A)-coupled: SCAF4, SCAF8
phospholipase D-activating G protein-coupled receptor signaling pathway: APP
RNA polymerase I preinitiation complex assembly: POLR1E, TAF1B
carbon catabolite regulation of transcription from RNA polymerase II promoter: USF1, USF2
  A transcription regulation process in which the presence of one carbon source leads to the modulation of the frequency, rate, or extent of transcription, from an RNA polymerase II promoter, of specific genes involved in the metabolism of other carbon sources. (Gene Ontology, GO_0000429)
negative regulation of termination of RNA polymerase II transcription: SCAF4, SCAF8
